Organism: Homo sapiens
Source: DISEASES (Jensen lab), knowledge channel; confidence from 1 to 5

Genes annotated directly (1):
- VWF: confidence 5, MedlinePlus

Term: von Willebrand's disease
A hemophilia that is a hereditary abnormality which slows the blood clotting process. It arises from a qualitative or quantitative deficiency of von Willebrand factor (vWF), a multimeric protein that is required for platelet adhesion.
Identifier: DOID:12531
Synonyms: Angiohemophilia; angiohemophilias; HEREDITARY VON WILLEBRAND DISEASE; Vascular Hemophilia; Vascular Hemophilias; vascular pseudohemophilia
Parent terms: is a hemophilia; is a blood platelet disease; is a Inherited Blood Coagulation Disease; is a Coagulation Protein Disorders
